# median axial vein

Organism: Danio rerio
Source: Alliance of Genome Resources curated wild-type expression
Aspect: zebrafish anatomy

Genes expressed here (3):
- fli1 (Fli-1 proto-oncogene, ETS transcription factor): (Pharyngula:Prim-5, RNA in situ) PMID:12397116
- gja1b (gap junction protein alpha 1b): (Pharyngula:Prim-5, RNA in situ) PMID:15895415
- mmp2 (matrix metallopeptidase 2): (Pharyngula:High-pec, RNA in situ) PMID:11909536; (Pharyngula:Prim-25, RNA in situ) PMID:11909536

Identifier: ZFA:0000039
Parent terms: is a vein
